TG(22:1(13Z)/18:1(11Z)/20:5(5Z,8Z,11Z,14Z,17Z))
Homo sapiens, Harmonizome dataset HMDB Metabolites of Enzymes

Link: http://www.hmdb.ca/metabolites/HMDB51574
Set type: metabolite
Association: protein-metabolite associations by manual literature curation
Measurement: association by literature curation

Genes (34):
- APOA1 (apolipoprotein A1)
- APOA4 (apolipoprotein A4)
- APOA5 (apolipoprotein A5)
- APOB (apolipoprotein B)
- APOC3 (apolipoprotein C3)
- APOE (apolipoprotein E)
- CD36 (CD36 molecule (CD36 blood group))
- CEL (carboxyl ester lipase)
- CES1 (carboxylesterase 1)
- CETP (cholesteryl ester transfer protein)
- CPT1A (carnitine palmitoyltransferase 1A)
- CPT1B (carnitine palmitoyltransferase 1B)
- CPT2 (carnitine palmitoyltransferase 2)
- DGAT1 (diacylglycerol O-acyltransferase 1)
- DGAT2 (diacylglycerol O-acyltransferase 2)
- LIPA (lipase A, lysosomal acid type)
- LIPC (lipase C, hepatic type)
- LIPE (lipase E, hormone sensitive type)
- LIPF (lipase F, gastric type)
- LIPG (lipase G, endothelial type)
- LPL (lipoprotein lipase)
- MGLL (monoglyceride lipase)
- MOGAT1 (monoacylglycerol O-acyltransferase 1)
- MOGAT2 (monoacylglycerol O-acyltransferase 2)
- MOGAT3 (monoacylglycerol O-acyltransferase 3)
- MTTP (microsomal triglyceride transfer protein)
- P4HB (prolyl 4-hydroxylase subunit beta)
- PLB1 (phospholipase B1)
- PNLIP (pancreatic lipase)
- PNLIPRP1 (pancreatic lipase related protein 1)
- PNLIPRP2 (pancreatic lipase related protein 2 (gene/pseudogene))
- PNPLA3 (patatin like domain 3, 1-acylglycerol-3-phosphate O-acyltransferase)
- PNPLA4 (patatin like domain 4, phospholipase and triacylglycerol lipase)
- SLC27A1 (solute carrier family 27 member 1)
